Organism: Mus musculus
Source: Rat Genome Database disease ontology annotations
Evidence codes: IDA direct assay; IEP expression pattern; IMP mutant phenotype; ISO sequence orthology

Genes annotated directly (32):
- Adcyap1 (adenylate cyclase activating polypeptide 1): ISO PMID:18563302
- Adcyap1r1 (adenylate cyclase activating polypeptide 1 receptor 1): ISO PMID:18563302
- Bdnf (brain derived neurotrophic factor): ISO PMID:20079809; ISO PMID:9631447
- Cat (catalase): ISO PMID:26109091
- Csf3 (colony stimulating factor 3 (granulocyte)): ISO PMID:18848347
- Cx3cl1 (C-X3-C motif chemokine ligand 1): ISO PMID:16651033
- Cx3cr1 (C-X3-C motif chemokine receptor 1): ISO PMID:16651033
- Esr2 (estrogen receptor 2 (beta)): ISO PMID:16894621
- Il11 (interleukin 11): ISO from CTD PMID:17980069
- Il18 (interleukin 18): ISO PMID:18848347
- Il1b (interleukin 1 beta): ISO PMID:11948286; ISO PMID:23000860
- Il2 (interleukin 2): ISO PMID:20860016
- Il4 (interleukin 4): ISO PMID:18848347
- Kdr (kinase insert domain protein receptor): ISO PMID:21412823
- Lta (lymphotoxin A): ISO PMID:11948286
- Mif (macrophage migration inhibitory factor (glycosylation-inhibiting factor)): ISO PMID:12853844; ISO PMID:19066630
- Mpo (myeloperoxidase): ISO PMID:19418724
- Muc2 (mucin 2): ISO PMID:17659847
- Muc5ac (mucin 5, subtypes A and C, tracheobronchial/gastric): ISO PMID:17659847
- Ngf (nerve growth factor): IEP PMID:11350415; ISO from CTD PMID:16889433; ISO PMID:19996110 | treatment, IDA PMID:20127836
- Ngfr (nerve growth factor receptor (TNFR superfamily, member 16)): ISO PMID:18189308
- Pdcd1 (programmed cell death 1): IMP PMID:22432050
- Pomc (pro-opiomelanocortin-alpha): ISO from CTD PMID:1267567
- Ptger4 (prostaglandin E receptor 4 (subtype EP4)): ISO PMID:20860016
- Ptgs2 (prostaglandin-endoperoxide synthase 2): ISO PMID:20602232
- Rela (Rela proto-oncogene, NFKB subunit): ISO from CTD PMID:22099998
- Sod1 (superoxide dismutase 1, soluble): ISO PMID:26109091
- Sod2 (superoxide dismutase 2, mitochondrial): ISO PMID:26109091
- Tacr1 (tachykinin receptor 1): ISO PMID:17382773
- Tlr5 (toll-like receptor 5): severity, ISO PMID:19543401
- Tnf (tumor necrosis factor): ISO PMID:11948286
- Tph2 (tryptophan hydroxylase 2): ISO PMID:34628661

Further genes annotated to more specific terms (25):
Adrb2 Aif1 Ccnd1 Cdk2 Cdk6 Crp Csf1 Csf2 Cxcl1 Cxcl10 Cxcl11 Cxcl9 Erbb2 Erbb4 Gsr Hif1a Lcn2 Mapk14 Mki67 Mtor Nos2 Nrg1 Raf1 Vcam1 Vegfa

Disease: cystitis
A bladder disease that is characterized by inflammation of the bladder.
Identifier: DOID:1679
Synonyms: Cystitides
Parent terms: is a bladder disease
Child terms with annotated genes: hemorrhagic cystitis (1); acute cystitis (1); trigonitis (1); interstitial cystitis (25)
